# negative regulation of myelination

Organism: Macaca mulatta
Source: Gene Ontology annotations
Aspect: biological process
Evidence codes: IBA biological aspect of ancestor; IEA electronic annotation

Any process that stops, prevents, or reduces the frequency, rate or extent of the formation of a myelin sheath around nerve axons.

Genes annotated directly (2):
- TMEM98 (transmembrane protein 98): involved in, IEA
- TNFRSF21 (TNF receptor superfamily member 21): involved in, IBA; IEA

Identifier: GO:0031642
Synonyms: down regulation of myelination; down-regulation of myelination; downregulation of myelination
Parent terms: is a regulation of myelination; is a negative regulation of nervous system process; is a negative regulation of cellular process
Regulates: negatively regulates myelination
